RA, WNT, CSF receptors network (monocyte) (M23)
Homo sapiens, Blood transcription modules (Li and others, 2014)

Genes (12):
CEBPA, CSF1R, CSF2RA, CSF3R, CXCL8, FOS, FZD1, FZD2, PTGS2, RARA, RXRA, SPI1
